embryonic eye morphogenesis
Macaca mulatta, Gene Ontology annotations

The process occurring in the embryo by which the anatomical structures of the post-embryonic eye are generated and organized.

Identifier: GO:0048048
Parent terms: is a embryonic organ morphogenesis; is a eye morphogenesis
Child terms with annotated genes: embryonic camera-type eye morphogenesis (12)
Aspect: biological process
Evidence codes: IBA biological aspect of ancestor; IEA electronic annotation

Genes annotated directly (5):
- MFAP5 (microfibril associated protein 5): involved in, IBA
- FBN2 (fibrillin 2): involved in, IEA
- MFAP2 (microfibril associated protein 2): involved in, IBA; IEA
- EFEMP1 (EGF containing fibulin extracellular matrix protein 1): involved in, IEA
- FBN1 (fibrillin 1): involved in, IEA

Further genes annotated to more specific terms (12):
- FOXF2 (forkhead box F2)
- FZD5 (frizzled class receptor 5)
- HIPK1 (homeodomain interacting protein kinase 1)
- HIPK2 (homeodomain interacting protein kinase 2)
- KDM2B (lysine demethylase 2B)
- PHACTR4 (phosphatase and actin regulator 4)
- PROX1 (prospero homeobox 1)
- SIX3 (SIX homeobox 3)
- SOX11 (SRY-box transcription factor 11)
- STRA6 (signaling receptor and transporter of retinol STRA6)
- TBX2 (T-box transcription factor 2)
- TH (tyrosine hydroxylase)
